acetoacetyl-CoA hydrolase activity
Xenopus laevis, Gene Ontology annotations

Catalysis of the reaction: acetoacetyl-CoA + H2O = acetoacetate + CoA + H+.

Identifier: GO:0047603
Parent terms: is a acyl-CoA hydrolase activity
Aspect: molecular function
Evidence codes: IEA electronic annotation

Genes annotated directly (1):
- acot8.S (acyl-CoA thioesterase 8 S homeolog): enables, IEA
